Abnormal Infrahyoid Muscle Connection MP:0013967
Mus musculus, Enrichr library MGI Mammalian Phenotype Level 4 2024

Set type: genes associated with a phenotype
Resource: http://www.informatics.jax.org/

Genes (13):
- Actn4 (actinin alpha 4)
- Cbx6 (chromobox 6)
- H13 (histocompatibility 13)
- MORC2
- Mybphl (myosin binding protein H-like)
- Nsun2 (NOL1/NOP2/Sun domain family member 2)
- Pdzk1 (PDZ domain containing 1)
- Psph (phosphoserine phosphatase)
- Sh3pxd2a (SH3 and PX domains 2A)
- Ssr2 (signal sequence receptor, beta)
- Syt1 (synaptotagmin I)
- Trappc9 (trafficking protein particle complex 9)
- Zmynd11 (zinc finger, MYND domain containing 11)
